Organism: Homo sapiens
Source: DisGeNET, all sources
Class: Neoplastic Process

Score 0.1 to 0.3 (4):
- ABL1 (ABL proto-oncogene 1, non-receptor tyrosine kinase)
- EGFR (epidermal growth factor receptor)
- ABCB1 (ATP binding cassette subfamily B member 1)
- TNFSF10 (TNF superfamily member 10)

Score below 0.1, mostly text-mined (180):
ALK, BCL2, ABCG2, TBC1D9, AR, BCR, ERBB2, ERCC1, FLT3, MDM4, ABCC1, MSH3, RAF1, ZHX2, PARP1, AKT1, CD44, ESR1, MTOR, KRAS, MTTP, PML, MAP2K1, MIR21, BRCA2,
CDK9, COL11A2, DHFR, DHPS, HIF1A, IDH2, KIT, RPSA, LRP1, MET, PDGFRA, PIK3CA, PPARG, PTPRA, RARA, ROS1, AURKA, TYMS, CFLAR, MBD2, MVP, RIPK3, MPRIP, SIRT1, ALB,
ALOX15, SLC25A5, SLC25A6, ANXA5, ATF4, BRAF, BTK, CAT, CD19, CD34, CDK4, CLU, CCR5, ABCC2, CYP19A1, DCK, DNASE1, TYMP, EIF4E, EMP1, EPHB2, ERBB3, ERCC3, ESR2, ETS1,
EZH2, FGFR3, FGFR4, FOXM1, FOXO3, NR3C1, HMGB1, NR4A1, HSD3B1, HSD11B2, HSP90AA1, HTR3A, IDH1, IFI27, IL2, IL11, KIF22, STMN1, LDHA, LEP, MCL1, MGMT, NFKB1, NOTCH3, P4HB,
PDGFRB, PIK3CB, PIK3CD, PIK3CG, PKM, PLK1, PPIA, MAPK1, MAP2K7, PTCH1, SPTBN1, SRC, STAT3, TGM2, TP53, UBE2G1, UGCG, YES1, CXCR4, KDM5C, H4C9, H4C1, H4C4, H4C6, H4C12,
H4C11, H4C3, H4C8, H4C2, H4C5, H4C13, H4C14, AKR1C3, NCOA1, ABCC3, GGH, SPHK1, AURKB, SCO2, BCL2L11, ABCB6, TUBB3, TRIM16, KDM5B, NEK6, MTHFD2, LILRB1, RAB40B, ATF5, PHLDA1,
LETMD1, UHRF1, PADI1, OBP2A, ERRFI1, DLL4, RCBTB1, FBXW7, CHPT1, AKR1B10, KLHL1, ATG3, PDIA2, EHMT1, DHDDS, PRAM1, DNER, MUC16, AGAP3, H4C16, SLCO6A1, CTCFL, ASXL1, GOLGA6A, GSTK1,
MIR205, H4C15, MIR146B, SYCE1L, CD24

Disease: Refractory cancer
UMLS: C0677936
